Organism: Sus scrofa
Source: Gene Ontology annotations
Aspect: molecular function
Evidence codes: IBA biological aspect of ancestor; IEA electronic annotation; ISS sequence or structural similarity

Genes annotated directly (1):
- SLC4A4 (solute carrier family 4 member 4): enables, IBA; IEA; ISS

Genes annotated directly: enables, IBA; IEA (4):
- SLC4A10 (solute carrier family 4 member 10)
- SLC4A7 (solute carrier family 4 member 7)
- SLC4A8 (solute carrier family 4 member 8)
- SLC4A9 (solute carrier family 4 member 9)

GO term: sodium:bicarbonate symporter activity
Enables the transfer of a solute or solutes from one side of a membrane to the other according to the reaction: Na+(out) + HCO3-(out) = Na+(in) + HCO3-(in).
Identifier: GO:0008510
Synonyms: sodium:hydrogencarbonate symporter activity
Parent terms: is a solute:sodium symporter activity; is a monoatomic cation:bicarbonate symporter activity
